Disease: Joubert Syndrome 18
Species: Drosophila melanogaster
Database: Alliance of Genome Resources disease annotations
Description: A Joubert syndrome that has material basis in homozygous mutation in the TCTN3 gene on chromosome 10q24.
Identifier: DOID:0110987
Synonyms: JBTS18
Parent terms: is a Joubert syndrome
Evidence codes: IEA electronic annotation

Associated genes (1):
- tctn (tectonic): implicated via orthology, IEA based on TCTN3 (Hsa)
